BZRAP1-AS1
Homo sapiens, miEAA, NPInter mature

microRNAs (5):
- hsa-miR-143-3p
- hsa-miR-190b-5p
- hsa-miR-369-3p
- hsa-miR-542-3p
- hsa-miR-758-3p
